Organism: Homo sapiens
Source: TFLink, small- and large-scale evidence (part 4 of 4)

Targets, continued:
CRLF3, SFT2D1, NECAB3, MAP4, CEP19, TRIM26, TOP2A, PFN3, GLI4, SRRM2, SLC29A2, ACTR8, STAU1, KNSTRN, GTF2F1, ASDURF, FLNB, MRPL9, ZNF565, COXFA4L2, PPIG, ZNF778, ATP6V0C, MTHFD2, CCDC66,
IPMK, HGSNAT, PRCC, HSP90AA1, KNOP1, CASP2, ACER2, NT5DC3, SUMO3, TGFBR3L, SLC18A2, POGLUT3, PRH1, MAP3K8, RTRAF, PNPLA3, C12orf60, ZNF488, PALD1, NAPEPLD, CARF, PPP2R2A, YBEY, PLAU, PPP6R3,
KLLN, TRABD, PISD, HSD17B8, TFDP2, TBC1D4, ATP2A1, PEMT, PUM2, SSC5D, MKRN2, DGKK, HAUS1, SLC38A6, ATAT1, B4GALT1, NHEJ1, GBE1, IGKC, LUC7L3, HNRNPM, LGALS8, F2R, HIVEP1, GATC,
TMEM80, CXXC1, RC3H1, ZC3H6, UBE2Q1, PUSL1, FDXACB1, RAB33B, CYP1B1, GGH, SMYD4, ZBTB26, PTDSS1, SNRPF, AVL9, BCAS4, ZSCAN23, NUDT4B, HK2, EGFL8, KCNQ4, GPER1, TLCD4-RWDD3, CLDN1, FADS3,
CGB1, TM4SF1, HENMT1, ANKZF1, PTGR3, ADAM29, ANKAR, YJEFN3, LINS1, CCT6B, LRP6, SYT12, PICALM, ZNF276, GSTK1, FAH, ETF1, SDF2, LYPLAL1, FOXC1, RNF5, DDX19B, SPAG8, GFPT1, TPCN2,
ANKRD13D, CDC123, PDIA4, GLRX, PARP10, KPNA5, TRIM16, CIP2A, UBAP1, YJU2B, TYMS, CENPK, FBXO6, PKMYT1, DPH6, PIK3C2B, FHOD3, COPS7A, USP51, KCNH3, ATP5PF, TIMM8B, CTSH, STAT1, UQCRC2,
HBM, POGK, KLHL13, ZNF747, PFN2, RNF168, C1D, ZNF672, AK4, CSTPP1, FUCA2, USP36, MRPL30, UPF2, SAE1, TNPO1, WDR5B, GPAA1, RNF34, PEX11B, ADIRF, UTP3, LGALSL, COPA, ZNF195,
MRPL15, ARL2BP, KIF18B, AREG, N4BP2L1, MMD2, CDKN3, WWTR1, DSTYK, HR, CDK1, LEMD2, IGF1R, TMEM35B, SCO1, WIPF1, CCT6A, OSGEPL1, SEL1L3, SH3BP5L, IL17RC, WDR1, LRIG3, RNASEK-C17orf49, NRL,
ORC5, GAPVD1, MB, AIG1, IDS, CLCN7, CHD4, JAK1, DNAJB13, EVA1B, KY, VPS4A, CCDC7, TSACC, CZIB, PREX2, EGFL7, NEURL1, PATL2, PIK3CD, SLC17A2, THAP10, CASP10, PITX3, NPAS1,
RELL2, ARHGEF10L, RPS6KB2, MASP2, TFG, CCDC83, ATG7, NOC2L, H3C15, MRPL55, HYKK, DMPK, OXCT1, OTX1, NISCH, ZMYM6, C8orf88, ZNF501, DUSP8, SH3BGRL2, ELP5, CLYBL, PIK3R4, EXD1, ARRB1,
COG3, GPC2, RDH10, FES, SPINDOC, CTSB, CMIP, SPATA24, PCNX1, GSKIP, MIS18BP1, RAB11FIP4, BMF, SH2D3C, NXT2, TIMM17A, SH3BP1, ARL2-SNX15, MAP3K9, NSG1, EIF2S3, SP3, WDFY2, PSME1, DCUN1D4,
RNMT, WNT7B, WDR88, ADAM33, TRAPPC2B, RERG, THAP2, TTC38, C3orf18, UBXN8, TJP3, KCNJ16, ZNF608, DDAH1, BAG3, MRPS34, TEX2, ANXA11, IFT43, RPL7A, FOXO1, AKAIN1, CANT1, CD58, MYL6B,
CCDC163, TCP1, SECTM1, CEP78, AIP, FAM13B, LRGUK, TGFBR3, ZNF487, ZNF117, HSPB1, APOA5, PIK3C2A, MAST3, LMX1B, STRBP, RPS6, IFT70A, SENP7, ARL4A, ZC3H12A, MPV17, MRPL13, USE1, ABCB7,
ATG5, NEURL2, EIF3J, KCNS3, USP33, OXTR, GNB2, VOPP1, DNAJC17, ZNF639, THAP1, ELMOD2, SCYL1, CEACAM16, MYO1F, C5orf47, RAC2, THSD7A, ZHX3, OSMR, GRAMD1C, GNMT, KDM2B, IGLV1-51, MCTP1,
ABRAXAS2, NGRN, WDR48, ATF7-NPFF, CEP350, ACRBP, ANKRD33, TMEM272, CPN2, PTPRU, NPR3, LSM7, POLR2M, PPP1R12B, CD2AP, SLC25A31, CXCL8, BMPR2, G6PC3, ARHGEF12, DPEP1, KCNQ2, RPH3AL, DCAF6, ZNF605,
USP12, LSM6, ZNF697, URM1, MYH7B, OPA3, CTNS, FBXO22, AMFR, ZNF432, LRP5L, PFKP, KDM4B, GIT1, H2BC9, MTERF3, RIPOR1, ZMYND12, ZNF385A, SNRNP25, SIAH2, AKAP19, YIPF5, TMEM223, ITPRIP,
AKAP9, GMNC, SLC38A1, NAGS, TFCP2, DNMT3B, TSPAN14, FAM53B, HMGN1, PDS5B, SRP9, AOPEP, ZFP41, MOSPD2, JOSD1, TMED3, LPAR2, MGST3, LMBR1L, PTBP1, CUL9, PAQR8, CSRNP3, ARHGAP32, FTCDNL1,
EP400, UNKL, WDR53, ADRA1B, ERCC5, PER1, PYCR3, PYGO2, HSPE1, MAPK8, TAB3, TCF12, EPS8L1, ZNF878, GOLGA4, STXBP3, NXPH1, SLC25A39, HP1BP3, U2AF2, AP2S1, ANKRD18A, PALS1, LONP1, ATAD3B,
CNOT8, RNF157, UBE2G2, CCDC92, RNF212, FNBP1, SIRAL1, FMC1, TRADD, TRAPPC6A, DEXI, TRIM59, GRAMD4, OGFR, NTAN1, TXNDC16, DYRK1B, SDHAF3, GPD1L, SAMD13, PRDX6, USP16, COX15, VAC14, ZNF865,
UBAC2, IREB2, RRP7A, ZFHX4, EDEM1, HDAC1, TMTC4, C8orf34, ZNF763, AMN, SNX19, TEX56P, MLF1, PSPH, TEKT3, ECE1, TGFBR2, GDF11, PLVAP, SH3BGR, ZFP69, WDR24, LYNX1, ZUP1, RABEP1,
IL6ST, GATD3B, MIDN, HTD2, RILPL1, VWCE, PRKCZ, AMPD2, ANXA2, RBX1, EIF3D, RPL41, RTEL1-TNFRSF6B, MAP6D1, BCL2L2, EFL1, DST, AP3B1, SHBG, LARP1, BLOC1S4, ZNF280B, COQ10B, AMPD3, TAOK1,
ZSCAN9, MANBA, PPIL1, DDX21, DMXL1, TTC34, TMEM267, C18orf21, SLC35F6, ADAMTS1, PJVK, TRMT112, ZNF529, SNRNP200, ERGIC2, SSB, RPL34, IQGAP3, CCDC30, TLL2, AIMP2, TYW1, ULBP1, CMKLR2, NCOR2,
PNPLA2, DCXR, IL6, GORASP1, DGAT2, DYNLT3, CDC45, EPS8L3, RASSF3, DNAAF10, KDELR2, PPP1R37, FAM8A1, COX17, SHOC1, ARPC4, GLI3, HAUS5, OOEP, TREX1, CYCS, BAIAP3, KLHL20, ECI2, CTR9,
LY6E, ANKRD18B, GNB5, KDM4C, NADK2, ITPK1, ADTRP, CLIP2, SUCLG2, DNM1L, TVP23A, ABHD13, KLF13, CDK5R1, RYR1, MCM3AP, ANKRD36C, TTC27, TMEM161A, TMEM156, SLIT2, HADHA, TRIM3, PRIM1, S100A1,
SLC61A1, INPPL1, GNA12, GDNF, ACTMAP, HTATSF1, HRK, TOX4, GSX2, VAMP2, ZC3H8, ZFYVE26, KCNJ6, BLOC1S5, ARIH2, GDPD3, USP14, ARHGEF16, CUEDC1, HCN3, KRTAP2-4, NCOA1, EIF2B2, APP, INPP4A,
AGBL4, UBE2E3, MECP2, H2BC11, SERPINE1, TBCC, MAP3K10, RING1, OPLAH, ADGRG7, TMEM101, CLASP2, OCLN, KCNQ3, DHX32, SOWAHA, RNFT2, RTL10, CHFR, TMPRSS13, TACC1, MTHFR, PIGG, UBC, FBXL16,
CSNK1G3, PRPF40B, SLC34A3, TRIM56, PDSS1, ORMDL3, NHLRC1, PARP3, ARID4A, COMTD1, LRRN2, RNF25, IBTK, KCNH6, ENTPD4, FHL2, PTH1R, YWHAE, POU2F1, SNAPC3, SLC52A2, MAJIN, STX2, CLDN5, SEMA6D,
PHF5A, SPAG7, SH3YL1, HIPK1, UBE2V1, FBXL3, ZNF10, PPP2R5B, TRPA1, MASTL, ID1, CBX5, CBX4, TSNAXIP1, ZNF674, PTRH2, ZCWPW1, TMEM147, DYNC1H1, SORBS3, RUFY2, COX7B, PRDX5, KRI1, IKZF4,
STAG3, ARRDC1, PFKFB1, RBAK-RBAKDN, AFF4, C20orf96, CLN8, MTARC1, EBAG9, AGGF1, MRPS28, SNAP47, TSPAN33, ZER1, PTGR1, MAFG, GLIS3, DIS3, SOX10, PLSCR3, NEU4, NDUFB5, ITGA4, TIGD5, ALDH4A1,
ZDHHC14, TUT4, TAB1, ATXN1, VCAN, CAPN7, TRIM44, TMEM250, SLIRP, TTC13, CXorf38, NDUFA13, ASIC3, NUP35, SPA17, USP31, SLC25A12, NOP58, APTX, WDR70, PEBP1, RASGRP4, G6PC1, SPAG5, NEK4,
SIL1, MAPKAPK2, ARHGDIA, NSUN3, CNIH2, CDADC1, FNIP2, MTF2, PRKCQ, EVI2A, TBC1D31, RAP1A, ACD, NCS1, CBX6, SORD, EIF4E, RPS24, PLEKHG2, FOXP4, REEP5, TIMELESS, RPS29, S1PR5, KPNA6,
PSMC4, PAEP, HOXC4, EPCAM, ZC3HC1, SCAP, MTNAP1, RIC8A, PLCD1, NAPA, MTSS2, IRAK3, HAL, ATP6V1E1, IL12B, HBQ1, DTNA, IRF5, PIKFYVE, SLC37A2, CCDC117, SLC31A2, SLC25A37, ZGPAT, RPP25L,
RPS4X, WDTC1, GCLM, RAF1, VPS52, DZANK1, INVS, STX1A, LITAFD, E2F1, GLYR1, TMEM198, MT1X, PCDHGA8, LIPT2, MTM1, PSMB4, ZNF26, SPAG16, ZBBX, ERV3-1, SPATA6, RARS1, DEPDC7, MOXD1,
NEDD1, C19orf12, ENPP2, RWDD2B, DNAJC10, ZCCHC9, POLR3G, RGPD8, EHD3, MACROH2A2, UTP18, ZNF239, SPRY1, SPATA33, CFAP20DC, TMEM33, DHRS11, CCDC170, YBX1, ATM, SHCBP1, IL17D, UBR3, GABARAPL2, SLX9,
TNFRSF8, PFDN4, GAB1, EHBP1L1, PAWR, ZNF766, UBXN1, NUDT21, PPP1R15A, MND1, RESP18, BPTF, UBE2H, CARD9, RPAIN, TLN2, RAB3GAP2, DIAPH3, PPIL3, TGFB1, BATF2, TEX9, SAP25, NANP, PLEKHG3,
HAT1, FGFR1, PDE4A, CPSF4, PPP1R10, EXO1, ZNF776, RPGRIP1, CREM, MAEA, SMIM15, PLRG1, LAMP3, BUD31, POLR3D, DNAJA2, PRR23A, WARS1, USF2, PDK1, GAA, MRPL24, ETFRF1, RBM25, ARL6IP5,
RPS6KA5, ZNF235, PPP2R1A, ZNF784, EIF5A2, RPL10, MOGAT3, HLF, ACOT11, ZNF184, TMEM242, CTTNBP2NL, ATP5F1A, PNPLA4, ALG11, HTR7, TMC7, RBM15B, POLQ, PYCARD, ATF7IP, ACVR1C, SFMBT1, ADORA2B, PLD1,
NID1, COX6B2, ZNF395, SLC25A15, CABYR, ASXL2, PGK1, RANBP3, ATXN7L2, RPIA, USP42, MTRFR, UBXN2B, RIN2, AGPS, IRS1, DIRAS2, SERPINI1, LSM5, HAPSTR1, RABEP2, DIMT1, CPNE2, NFKB1, FXN,
NEU1, SPNS1, CABLES1, USF1, PPP4R3A, NPIPB2, MPP1, SELPLG, LYAR, FAM76A, RRBP1, SIRT7, NTM, RPL23A, LYRM9, CDC26, ST3GAL1, PCK1, WDR31, FUOM, EIF2AK1, EPOR, GPBP1, ZNF749, TBC1D19,
RBBP9, AIDA, BIRC2, SSBP2, CEP95, DEUP1, RBM39, SNAPC2, CKLF, TRAPPC13, NUP107, AREL1, FAM131A, POLR2A, MYBBP1A, RPL38, C5orf22, ACADM, AZIN1, FAM90A1, CENPX, NOLC1, MATR3, SPIN2B, ANAPC16,
DDX24, NPAS2, SEMA3C, TEC, TMT1B, TMEM39B, CEP63, NKAP, THTPA, LTBP2, SDCBP2, RNF138, BAIAP2L1, SLC35D1, CCDC15, DLL3, SMARCAL1, SRXN1, INO80B, TRMT9B, CPSF6, CIRBP, RPTOR, UNC5C, FBXO44,
MTG1, FOXO6, SELENOP, RASA4, DPP9, TCIRG1, OSCAR, CCDC110, GAS2L3, NCOA2, DDX27, CRPPA, PLPP5, LRMDA, FTCD, GTF2I, ANGPTL2, ZAP70, TDRD12, MDGA1, E2F8, MACROD1, PRPF4, ELAVL3, ZNF444,
NAMPT, GPR3, LRRC58, SPEG, SYT5, CYP2R1, DDX28, MAGED2, CHAC1, ABHD17C, STK25, PUS10, RNF214, AK9, HSCB, QNG1, LRFN2, NR0B2, ADPGK, LHFPL4, DENND5B, RO60, HERPUD2, ZNF821, ZBTB22,
CNOT12, ZNF683, TIAL1, NUDT13, PHB2, CDK4, FSTL3, IPO5, APBB2, CIMAP2, JTB, E2F5, PTCH1, ADGRE3, RPL10L, NXPE3, TAOK3, ETFB, ARHGAP5, ANKRD11, TM9SF1, ITSN2, NSMAF, TMSB4X, SPATA31G1,
RBM10, RESF1, USP43, TRIML2, NEIL3, CTC1, MECR, PSMC3IP, ZNF92, BRAF, SFT2D2, RNF187, POC5, SYP, VCF1, WIF1, ABLIM3, GLRX3, NUCLEOLIN, IPPK, SNX5, MRPL52, WIPI1, RPL6, TOPORS,
RBBP4, NR4A1, BUD23, TSR1, MARCHF7, MRTO4, GALNT4, GNB1L, PRDM10, RENBP, TNRC18, TXNRD3, GDF9, OMA1, THBS4, CBLL1, FANCD2, MINDY1, STK40, TCTN3, ZNF689, SRC, KDELR3, MUC1, DIP2B,
COL6A2, METTL25, ATP6V1C1, MAML1, CCAR1, ZFP36L1, FRS2, RNASEH2A, RGS3, BARHL2, ORC1, BRWD3, EIF2AK3, TLE3, KIF4A, FAM43A, CD63, FAM227B, CLGN, MGAT4A, B4GALNT1, TMED2, SIGLECL1, DPYSL3, TICRR,
PRPF3, TTI1, CNTLN, ELAVL1, EDEM3, WDR43, MICU2, TRIM24, NAA40, CHCHD7, ATG16L1, NAP1L4, SURF1, AKR1D1, ACKR2, ST6GAL2, SP1, CMTR2, SEPTIN9, PIGZ, FAM177A1, DENND10, BGLAP, ANKRA2, MAPRE2,
CCDC126, HEATR4, TTC6, NGDN, COQ7, ITPRID2, SLC25A10, POP1, COMT, CEP290, ZP1, TP53I13, RPA2, MTO1, ST18, NABP2, MFSD8, CA9, HDHD3, HSF2, AARS2, USP2, LYRM4, NDUFB4, RRP1,
MEDAG, SLC38A12, RAP2B, EPC2, UBXN11, DNM2, ARFRP1, ST7, USP5, NEK10, USP38, ZBED1, COL13A1, C1orf50, POU2F2, MRPS24, ACOT2, CDK5, GTF2A2, UTP25, FBXO30, HMGCL, CCNE1, TPRN, PDHX,
MANSC1, MB21D2, RSF1, ABHD6, RRP9, CYGB, GEN1, ZNF280D, REST, RBM48, APBB1, ISL1, TNFRSF25, GOLGA5, TBC1D9, KRABD4, SRPX2, TBC1D23, INSM2, CHST6, EFHD1, MCFD2, TM4SF4, IRAK1BP1, TPR,
SF3A2, FOXD3, SBK1, DDX39A, MFSD11, CDC42SE1, SLC35E2B, TRNP1, DFFA, MRPS6, SLC25A29, SUGT1, DCAKD, ARHGAP40, ZNF641, UBR7, CAB39, MRPS33, CCDC124, FIP1L1, STK11, SCARB2, SNTB2, DYNLL1, NDUFA5,
KCNIP2, JADE3, LTBP1, PACSIN2, POMZP3, MATCAP2, JRKL, SARAF, VWA1, SYNPO, PTCH2, TMEM132D, SUSD6, NDUFS2, ANKRD9, RPL36A-HNRNPH2, SNX7, DHX57, CDC5L, KIZ, KYNU, CSNK1D, MKRN3, TSLIG3B, TMEM51,
ENKD1, DBI, NIPSNAP1, CRTAC1, RGS22, XTBD1, SNRNP70, EPS8, PTGR2, RDH14, SETDB1, PIN1, RNASEH2B, ABCB9, INO80C, CISD1, CAMSAP2, EEF1A2, DCTD, CTPS2, POLR2F, LRRC24, ISLR2, SEMA4A, TARS3,
AAMP, FUBP3, ANKRD37, RPL3L, BRD3OS, ZSCAN32, KRIT1, MAFK, SPTBN4, SPRING, WDHD1, ENGASE, HES1, EHMT1, THYN1, CFAP46, ARSD, TECPR2, ZNF789, KDM4D, MALL, VAV3, CFAP54, LOXL2, AP1B1,
AMZ1, RHEX, CENPQ, PARP4, SPTY2D1, TMEM38A, HROB, SMDT1, FAT1, POGZ, GPN2, CYP2W1, CD7, METAP1, PCDHGC4, NECTIN3, IRGQ, POLR2J, PUS7, AKAP12, ALKAL1, EME1, SAXO6, WFIKKN1, ULBP3,
MRPS22, AARSD1, YIF1B, MBTPS1, NAP1L1, ANK2, ADPRHL1, CHD2, RELN, CRYBG3, CNOT2, DXO, PCOLCE2, CATIP, ACE, PAF1, TRAF2, HABP4, FLVCR2, ABCF1, B4GALT7, GET1, SUDS3, PEG3, BTC,
DEPTOR, SLC1A3, FAM221B, MFSD2A, MRPS14, MMGT1, DEPDC1B, CYB5D2, SULT2B1, ZFP36, FAM114A2, MAGEF1, JPT1, BACE1, GABPB1, GPCPD1, UFL1, AGPAT1, CCDC82, TINAGL1, ZNF846, CDC16, TLCD3B, XXYLT1, RNASEH1,
SLC1A5, GLRX2, ENDOV, ATP2C1, MICAL2, EVPLL, DNAJB2, TMEM106C, PWWP2A, ATG101, VTI1A, SIPA1L1, ZSCAN22, UVSSA, BTN2A2, RBM3, BICRA, C1GALT1C1L, FTHL17, UXS1, TMEM230, FOXRED2, DHX30, KHDC4, POLDIP2,
RPL23, SLC25A42, KIF6, ATF7IP2, TMEM94, GARS1, SPC24, TRIM25, SLC7A6, FSIP2, MROH6, VASH2, EMP1, WBP2NL, VAMP7, RWDD4, TAP2, SLC68A1, DMTF1, ENAH, ZSCAN1, NOP53, NOL9, WARS2, SLC38A9,
SHH, TYK2, RAB36, TGFA, NHSL1, AP5M1, PLEKHD1, C9orf78, TRPC1, INKA1, NFXL1, SMARCC2, PCCA, PLK2, FBN2, C1QTNF1, SORCS2, BCDIN3D, AMBRA1, NTMT1, PROKR1, SMG6, CCP110, CNOT3, MEF2C,
MRFAP1, TRAPPC14, VPS18, IPO8, DENND6B, RRM1, ARL3, CALB2, MANEAL, TUBA3E, CHMP5, MAP1B, ZNF322, NCOA4, ATG14, NLRP1, FLNA, RARS2, SLC27A6, LAP3, WDR62, DSP, GPSM2, TMEM127, DRG2,
DNAJC4, MRPS9, ADPRS, CALCB, CCND3, CCDC102B, MRPS15, CKAP2, DNAH7, EIF1AY, RBP5, ZNF394, FASN, ZDHHC5, GFM1, CREB3, FOXN3, NCAPG, RASSF10, SLC4A3, PDLIM2, DUSP11, C19orf73, LIPA, PUM1,
KAT5, RHOB, PAGR1, CALM3, TPPP, SDHAF4, BUB1, PAFAH2, ZCCHC10, FOXI1, RHBG, CLTCL1, PANX2, P3H4, MAPK1IP1L, CHMP1B, ATRIP, CPLANE1, USF3, ODC1, N4BP3, MNAT1, CD276, PELI2, ANAPC7,
ADORA1, PHYHD1, BMI1, OCEL1, FBXO34, NKD1, BBS10, ASTE1, STX3, RPS28, ZNF285, RICTOR, LGALS1, ZNF70, JADE1, SYCP2, C6orf62, PSMA6, GIPC2, MRPL49, MBTPS2, CPSF7, SELENOH, ATL1, DNMBP,
TCTN2, TMEM165, HAX1, BAHD1, CLP1, SBF1, ZNF460, FRA10AC1, MAP7D2, RPS26, BUD13, PPP1R7, NCBP2, GLG1, MEGF10, PPCDC, SERP2, FGFR4, IGSF3, BAG2, LRFN3, CASZ1, SLC27A1, CES2, TEPSIN,
TMEM181, ARHGAP4, INPP5K, PI4KA, UBE2M, BCL11B, TAF7L, IGDCC3, KCTD1, MACROD2, ZBTB25, RAB18, TEX22, DNAJB12, FSTL4, HNRNPLL, MCCC2, PRMT3, GIN1, NARS2, EBF1, RAN, XRCC2, MCAT, NUMA1,
EMID1, PAM, IL15RA, LAMC1, CRELD1, PPARA, EPN1, SLC32A1, TRBV13, SOX6, ZBTB14, CSPG5, GPRC5A, RECQL4, LRCH2, ADHFE1, NAV2, STARD10, SUPT4H1, KPNA2, LTV1, STIM2, ZNF451, ZNF816, HNRNPAB,
CEP76, RPRD2, REEP2, IER3IP1, KCP, CCDC88C, DKK1, ATP6V0E2, CHAF1B, NUP210, ACTR1A, SYS1-DBNDD2, DENND1B, MIXL1, ANKS4B, SQLE, NONO, GUSB, USP9X, NIT2, NPM2, BET1L, VPS28, UBP1, SPAG4,
CARHSP1, H2BC3, H2AZ2, ATP5F1E, SLC2A1, LTBP4, RAD1, ETHE1, INSIG2, CALM2, JDP2, TIGAR, CFAP119, IFT122, SMYD5, RAPGEF2, TIGD7, PNPLA6, ZC3H10, SESTD1, TCF3, EEF1G, AP2B1, RPS12, H4C1,
KIF3C, SLC6A12, CIC, CLIC4, MFSD12, PREP, ZBTB24, ZNF675, ACSS3, MED11, ATMIN, SNRPB, HAAO, ABI1, PRRT1, CCZ1, ZNF329, DLX3, PUM3, DCTN2, ZC3HAV1L, CDH15, CCDC40, ZNF599, DDI2,
DYNLT2B, BMPR1A, PIP5KL1, ZNF558, SPAG9, INPP5A, XPC, PSRC1, RIC1, RABGGTA, BFSP1, ARID2, SRSF9, TMEM183A, ESPL1, MAPK7, UBE2N, PKP3, IRF9, PCNX2, SAR1A, XYLB, RAB12, NSG2, PRP4K,
RASL10A, PRKD2, EIF4E1B, PTCD3, MARCHF6, LZIC, FCHSD2, SLC25A43, NPPB, C11orf91, CACUL1, KDM1B, PSAT1, NR2F6, PKN1, NT5C3A, CSNK2A2, GRIA2, ANKS1A, EGLN3, KIF21B, ERBB3, RAD52, PDSS2, AKT1,
DNAJB14, WNT2, ENPP3, DCDC2, NOP2, PGAP3, NDUFAF4, MCRIP1, MON2, PPP5D1P, DISP2, NHLRC2, CYFIP2, NUP43, PPP1R8, GID8, ATP6V0A1, ZKSCAN3, CDC23, ELFN2, CDK10, RPL9, FAM234A, CAMK2N2, AP3S2,
EYA3, IFT172, SMNDC1, NR3C1, CCDC186, KCNAB2, CSGALNACT2, TAX1BP1, EFCAB11, IRS2, MRPL46, PPHLN1, HDAC11, ZFPM2, PDCD7, STON2, FLAD1, ELOF1, METTL22, BCAN, FAM20C, CTNNBIP1, SNU13, VAT1, TTC21B,
MTTP, AASS, KIAA0319L, MIB2, ODAD2, NOP16, SIAH1, PDGFRA, PCSK4, CLCN3, ACIN1, BRI3, PHLDB1, KHSRP, POLE3, ARHGEF40, FXYD1, TNFRSF1B, PYM1, SRSF4, QKI, DPYSL5, ZNF225, GNB1, IRX2-DT,
RIMOC1, NEK1, SEMA3G, MDM2, NCOR1, CATSPERQ, NIFK, ADNP2, PERCC1, S100A6, LZTS3, LSM10, GPR162, FANCB, BCKDHA, SMAD1, CDK13, MECOM, RBM7, ERRFI1, HSPA4L, ZC3H14, FZD3, PALM3, ZNF613,
THBS3, TMEM192, CYB5R3, KCNMA1, WWOX, RPH3A, MMACHC, HBS1L, ZNRF1, CHKA, ATP5ME, DEPDC5, FZD7, MROH1, ELF2, VIL1, SORBS1, MAP2K7, CYB5R2, RAB26, SNUPN, ANGPTL6, ELOB, RDH13, LONP2,
PIAS4, GPR137, DHRS3, KLHL35, PTGES3, TCF25, ZNF540, EPN2, SLC39A6, MFN1, OSTM1, ACAP2, IRX3, KLHDC9, PENK, TMCC1, ANAPC15, CDKL3, CD99L2, AK3, PXDN, XPO4, MPST, TMEM45A, SCAMP4,
TRIM39, SLC35D2, MORC1, CCDC112, NPEPPS, KLF16, PARP8, TPM1, CARD8, C7orf57, H2AC11, FBXO38, CCDC183, DGKI, TSC22D4, KLHDC4, APOO, PLPPR3, TM9SF4, TMEM64, JPT2, PLPBP, ZSWIM3, RPRD1B, GON4L,
ZNF607, CHD1, NOC3L, MED14, LEKR1, GNAO1, C11orf24, CENPM, RCSD1, RALY, SYNGR3, RBBP7, NPAS3, GPAM, DYNC2I2, ITIH1, C8B, TRAPPC4, DDHD1, RTCA, CATSPERE, CPSF3, PHACTR4, C1orf21, DBR1,
CCNG2, C8orf33, CD320, CFAP298-TCP10L, CCNF, ZFAND3, SSC4D, CCDC88A, ALKBH2, PTS, EZR, SNCA, ZBTB6, H3-4, HMGCR, LEP, MTMR2, NDUFB1, LRAT, CACNA2D4, TCEAL9, NOVA2, ASNSD1, ZBTB7A, RNF40,
CEBPA, FAM222B, ABCC1, PARK7, EEF2, F11R, TTC1, PERM1, IWS1, NOL12, SLC25A27, NRBF2, MAP3K2, SNX3, MORC3, SRP14, DNM1, KDM8, DEDD2, DCAF17, ACAA2, BDH1, TFPT, DCPH1, OXNAD1,
B3GALNT1, TTC14, MCF2L, MRTFB, KCNT1, PHF1, RINT1, CLU, NFKBID, NTRK1, SFR1, GPR75, CYP26A1, YDJC, AAAS, ETAA1, MPP3, PDF, HELLS, ADPRM, TTC4, CYREN, RAP2A, ABCA7, TFAP4,
ABCD1, WDR12, CPOX, TCTN1, ELOVL3, ZMIZ2, NOB1, GPR107, COP1, TPTE, SLC19A2, FGF12, SHLD3, C2CD2, TIGD2, CRACR2B, MYG1, FBH1, UPP1, ABCA3, PASK, ENY2, ZNF7, RAB30, SPATS2,
CPEB3, LINC02881, COMMD4, CCDC32, SRRM1, RPS3, MRPL37, RNF152, PIGP, SNX21, LMAN2, RNF166, INTS2, NCR3LG1, MN1, UNC80, HLA-A, IMPACT, JRK, NUDT5, KRT18, PACRGL, PRICKLE2, CPNE7, TMC6,
PTEN, RPUSD1, CENPP, SLC16A10, MAZ, PLS1, MRRF, AKR1A1, SRSF12, CDC25C, SLC35F1, GSDMD, BRCA2, SMIM10L2B, EVA1C, PHLDA2, BTBD2, GORASP2, ARHGAP22, VAMP4, ZNF511-PRAP1, GCC1, REPS2, TSPYL5, ARID3B,
TCAF2C, ILK, YEATS4, HACD1, DNAJC16, DMAP1, NF1, DOCK1, TAB2, FAM20B, RASL12, SYNE1, MYO9B, ZBTB8B, GSX1, KBTBD6, SBF2, LNPEP, TIMP2, CRBN, GAMT, CHMP6, IGSF23, TET1, SYNM,
SLC35A2, PTAR1, CPEB4, CFAP58, BCL9L, PACS1, SLC27A5, CEP68, SSTR2, FASTK, HABP2, TRIM52, ZXDC, HS1BP3, EEF2KMT, EIF1AD, NBPF12, DTNB, PMS2, DHX38, ATP6AP1L, CACYBP, BMPER, SPG11, SNX30,
LFNG, EXOSC7, KRABD5, ISCA1, HERC6, ZSWIM8, PPP2R5A, GPC1, ZNF74, EXOSC3, LARP1B, PHF20, MATCAP1, NKX6-2, VEGFB, UBE2D3, POM121L2, HSF2BP, PRKCSH, ZFYVE19, CD81, NUP58, LAMTOR2, SELENOI, MSC,
TMEM161B, CDIPT, EMD, ADSS2, PET100, ACAP1, FAF1, TMEM187, FIS1, SYNGR2, WNT10B, ZNF263, SPATA12, SEPSECS, MAPKAP1, RADX, DMRT1, ABHD10, RCC1, ZNF284, JMJD1C, ZNF708, FLOT2, SGCE, RNF123,
SART1, GJA4, METTL6, EXOSC2, LRCH3, LHFPL5, CCDC85C, SYN1, TTC32, SKI, LRRC36, CFAP45, NUP42, LIN9, DCTN4, MAGIX, SEH1L, MED12, RTN4, NOTCH3, ADGRE5, GOT1, SHB, SMARCA4, RNF111,
SNX11, MAP2K3, PSMB3, CUL2, TCP11L1, ZNF526, PTGES3L, HESX1, APOOL, JUNB, ROPN1L, RTL8C, BARD1, P3H1, ELP4, NOCT, TLDC2, ARMC1, ACBD6, APRT, ZSCAN10, PPIL2, IGF2BP1, KCNS2, RAC1,
PPP1R16A, SLC41A3, SEC61A2, ZP3, TOMM5, CFAP184, LMNB1, FLT3LG, HID1, RGS14, TRAPPC1, ANKRD54, PRR3, BTG3, RAP1B, EID2B, AMN1, ZNF236, RSRC2, NKAIN4, SNAPC5, FBXO36, CYFIP1, SPACA6, NPFFR1,
PGBD2, MGAT2, NUP93, SYAP1, BORCS7, MBNL1, CHURC1-FNTB, GGA1, FGF19, IKZF5, SFXN3, YPEL1, ANKRD13A, CNIH3, NLK, PDXK, ARRDC5, TMEM268, MICOS10-NBL1, DTWD2, MSX1, FRMD3, PEG10, GRM2, DHX15,
C14orf93, SLC4A7, MKKS, EML2, DESI2, FBXW5, DYRK1A, SLC25A51, PHTF1, TOB1, WSB2, ETV6, CBX1, TMCO5A, SFXN4, TSSK6, PDAP1, BCL9, TACR1, MED25, CEP20, EAF1, TPD52L1, TARS2, RPF1,
RCOR3, SENP6, COX20, ABCF3, CCT7, BCL7B, SETD4, XPNPEP1, ZNF3, CCER1, CDC42EP1, CDC34, EMC7, ATG9B, TCF7, MAP3K4, TNPO3, PSMD8, SUPT16H, CLUH, ZNF41, ABHD11, AFG3L2, SMAD7, UFM1,
ZHX1-C8orf76, CPEB1, SIRT6, ATP6V0B, ASPNAT, PLSCR1, RAC3, NIPA2, USP4, RGS20, NRDC, UTP20, PGGT1B, RABGAP1L, SCHIP1, KANK4, DIP2A, ENO1, ZBP1, BICC1, CLIP1, GPRIN2, RPS6KL1, ERH, COQ5,
FMNL3, NIPBL, SLC31A1, TOGARAM1, DBNL, ZFP91, SMG7, DDOST, PLK5, WNT11, NKAPD1, ING3, WASHC5, COA1, HNRNPUL1, UQCRQ, ERGIC1, SEC14L2, SLC40A1, ST3GAL3, NDRG1, ROCK2, RPS17, SEL1L, SPAST,
KHDRBS1, NMUR1, CDH16, RAB2A, FBXO45, SMARCD1, SH2D3A, LRP4, POU3F2, MSTO1, GNAT2, VPS13A, TAF2, DHTKD1, ANKLE2, DAGLA, CFAP144, FAM168A, MSLN, PTRHD1, SLC11A2, CLCC1, NUDT6, GABBR1, PROCA1,
RABL2B, CGAS, GTF3A, ZKSCAN2, LIG1, PER2, TMED7, RBM4B, PLIN1, PRELID3A, DZIP1, SLC20A2, UGP2, ALDH3B1, IPO9, FMNL2, PRUNE2, GSTM4, H2BC18, ARHGEF3, RPS25, SLC49A4, POU3F1, SOS1, GNL1,
COL5A1, SELENOT, ARHGEF39, SLC2A14, STXBP1, MTIF2, PPFIA1, RFC1, FST, KANK2, UNG, ADGRB2, POLR2J2, BSN, DENND5A, MFAP1, TLX2, SWT1, FN1, SLC25A23, CT62, YWHAZ, SRCIN1, LPIN3, NUDT17,
ATAD5, KCNK15, PKD2, CAGE1, BPNT1, ZHX1, H2BC26, TMPRSS6, MGST2, PGBD1, NPR2, LYL1, C1QTNF12, CYB5D1, IPO7, MYO5C, HILPDA, CAMKK2, GHRL, LASP1, ZNF649, ST7L, ZNF688, AKNAD1, RFC2,
ZW10, SRARP, ZNF345, TNFAIP1, ARL13B, SFSWAP, COG1, TAF1D, ARFGEF3, TAF1B, DAB1, MOAP1, KCTD4, COG4, TMCC2, MAPK14, MCPH1, RAB4A, ODAPH, INTS10, NSUN5, ARPC2, NECAP1, RPS18, FHL1,
XYLT2, WSB1, LEMD3, CEND1, CRMP1, CCN1, CIRSR, VGF, CGB2, RNASET2, DHFR2, RTL8A, TOR1B, CCN2, RAB37, SHQ1, CCDC106, CDC50A, PPM1N, PGRMC2, CACNA1F, RRM2, RABGAP1, ZSWIM1, SLC25A6,
ZFAND2B, BRMS1L, CHGB, ZNF852, ABI2, CARMIL1, BAALC, SYNE2, SACM1L, IFT88, BBOF1, GRM4, ACBD4, ZNF566, NEIL2, L3MBTL2, DNAJB4, SGSM3, AMPH, DMWD, CCDC194, SH3GLB2, PIK3R2, PCSK7, NFASC,
ZNF473, ANKRD36, RAP2C, CCDC192, HPS6, ZNF875, ITIH4, BTBD19, DGKD, C12orf43, SPTSSA, GNAQ, ACTR1B, AP2A2, MAN1A2, CDC50B, TRAPPC2L, AEBP2, FZD8, MICB, SIGIRR, RFXAP, SSH2, METRNL, MIB1,
TMEM86B, WDR93, KIAA0825, TMLHE, MCM9, CATSPERG, WDR74, WDR83OS, PCNX4, TM9SF2, NUDT16, MAIP1, ANO10, ZNF48, TMPO, ZNF644, CDCA7, TTLL11, NHERF2, ROCK1, TBL3, ZFPL1, ATR, ZNF518A, LRPPRC,
EXOSC6, CEACAM19, RNF223, ATF6B, PIGB, ZCCHC18, RBFOX2, ULK2, ECE2, PIGX, ZNF594, CRTC1, NEBL, CAPN14, DPCD, IGHMBP2, ITGA5, MST1, TNFRSF10A, ZNF829, UNC79, PRMT5, SRPK2, ANHX, ACTR10,
RPL18, ANKRD13B, CDH1, LRRC23, DOCK6, TANGO2, PSMD6, ABCC12, MLXIP, KIAA1217, PCDHGA11, RAB32, FNTB, RUBCN, SLFN12L, ZNF334, GOT2, RIT1, TMEM225B, LRRD1, UTP11, RAPH1, MFAP3, AP3B2, ZNF23,
S100A3, TRIP12, TBC1D24, GP1BB, SCTR, SLC12A8, UBE2K, VPS9D1, ING2, MLNR, DHDDS, DNAJB5, FBXL15, RAB39B, RBM6, TCF7L1, HYOU1, TMEM260, MYO15B, HSD17B4, ZDHHC18, CEP72, SLC39A1, ITGB3BP, FILIP1L,
ZDHHC22, SEMA5B, ZNF19, OTUD7A, ZNF707, HNRNPUL2-BSCL2, SLC66A3, PIH1D2, ACSBG2, MIOS, SYT17, SOD2, LRP1, ZBTB21, UTP6, PIM3, TRMU, LGI4, KCTD2, GOLGA2, WAS, COX7A2, GTF2H3, PLEKHA3, NBEA,
HSPBP1, PIGL, FBXO25, GRB2, STK10, DSE, RNF2, PYGB, CHCHD1, OSR1, CDK2AP2, HIGD1A, COPS8, TRAF3IP2, MPPE1, RMP64, WNK4, SOHLH2, ZNF736, PEX3, STN1, DHCR24, POLR3C, RASGRF2, CANX,
CLTB, ELOA, RNF144B, SMIM20, RGS11, RFFL, INCA1, GLIPR1L2, SLC30A9, C16orf95, TECR, ASH1L, TRIB1, SELENOO, SNIP1, BIRC5, RFX4, COQ10A, GMDS, DVL2, NICOL1, ATP5MK, RMND5B, TMEM217, AXIN2,
IL18, CAPRIN2, PLK4, VPS51, PCGF5, QRICH2, AKAP8, PSMC2, BEX3, SEM1, FASTKD4, WDR45, CCDC138, LRRC8E, THAP9, RAVER1, UTS2B, ERGIC3, KIF23, CCT3, PGS1, RPL35A, PSMC5, GALC, ZNF84,
ILRUN, RIOX1, RNF181, MIF4GD, DRC11, GINS4, ARV1, CACNA1A, AGBL3, HMBOX1, HES4, LRRC41, DPH1, QPCTL, COMMD5, MYEF2, MMP2, TPT1, IMP4, ACADVL, DERPC, LAMC2, SLC4A8, ITPKB, THG1L,
ZBTB49, TESK1, SPX, C5orf52, ZNF692, MTERF1, OXA1L, KTI12, NAA16, PTP4A1, STRN3, GDPGP1, NRM

Transcription factor: ZHX2 (zinc fingers and homeoboxes 2)
